Organism: Dictyostelium discoideum
Source: Gene Ontology annotations
Aspect: biological process
Evidence codes: IEA electronic annotation

Genes annotated directly: involved in, IEA (33):
- argS1 (arginine-tRNA ligase)
- argS2 (arginine-tRNA ligase)
- asnS1 (asparagine-tRNA ligase)
- asnS2 (asparagine-tRNA ligase)
- aspS1 (aspartate-tRNA ligase)
- aspS2 (aspartate-tRNA ligase)
- cysS (cysteine-tRNA ligase)
- glnS (glutamine-tRNA ligase)
- gluS (glutamate-tRNA ligase)
- glyS (glycine-tRNA ligase)
- ileS (isoleucine-tRNA ligase)
- leuS (leucine-tRNA ligase)
- lysS (lysine-tRNA ligase)
- maspS (aspartate-tRNA ligase)
- mcysS (cysteine-tRNA ligase)
- metS (methionine-tRNA ligase)
- mgluS (glutamate-tRNA ligase)
- mileS (isoleucine-tRNA ligase)
- mleuS (leucine-tRNA ligase)
- mlysS (leucyl-tRNA synthetase)
- mmetS (methionine-tRNA ligase)
- mproS (proline-tRNA ligase)
- mserS (serine-tRNA ligase)
- mtrpS (tryptophan-tRNA ligase)
- mtyrS (tyrosine-tRNA ligase)
- proS (proline-tRNA ligase)
- serS (serine-tRNA ligase)
- thrS1 (threonine-tRNA ligase)
- thrS2 (threonine-tRNA ligase)
- trpS (tryptophan-tRNA ligase)
- tyrS (tyrosine-tRNA ligase)
- valS1 (valine-tRNA ligase)
- valS2 (valine-tRNA ligase)

Further genes annotated to more specific terms (7):
malaS alaS pheSA mpheS pheSB hisS mhisS

GO term: tRNA aminoacylation for protein translation
The synthesis of aminoacyl tRNA by the formation of an ester bond between the 3'-hydroxyl group of the most 3' adenosine of the tRNA and the alpha carboxylic acid group of an amino acid, to be used in ribosome-mediated polypeptide synthesis.
Identifier: GO:0006418
Parent terms: is a tRNA aminoacylation; part of translation
Child terms with annotated genes: alanyl-tRNA aminoacylation (2); arginyl-tRNA aminoacylation (2); asparaginyl-tRNA aminoacylation (2); aspartyl-tRNA aminoacylation (3); cysteinyl-tRNA aminoacylation (2); glutamyl-tRNA aminoacylation (2); glutaminyl-tRNA aminoacylation (1); glycyl-tRNA aminoacylation (1); histidyl-tRNA aminoacylation (2); isoleucyl-tRNA aminoacylation (2); leucyl-tRNA aminoacylation (2); lysyl-tRNA aminoacylation (2); methionyl-tRNA aminoacylation (2); phenylalanyl-tRNA aminoacylation (3); prolyl-tRNA aminoacylation (2); seryl-tRNA aminoacylation (2); threonyl-tRNA aminoacylation (2); tryptophanyl-tRNA aminoacylation (2); tyrosyl-tRNA aminoacylation (2); valyl-tRNA aminoacylation (2); tRNA aminoacylation for mitochondrial protein translation (3)
